Organism: Homo sapiens
Source: DisGeNET, all sources
Class: Neoplastic Process

Score below 0.1, mostly text-mined (9):
- ACAN (aggrecan)
- KLK3 (kallikrein related peptidase 3)
- HLA-A (major histocompatibility complex, class I, A)
- HSD3B1 (hydroxy-delta-5-steroid dehydrogenase, 3 beta- and steroid delta-isomerase 1)
- PLAG1 (PLAG1 zinc finger)
- PROS1 (protein S)
- SOX9 (SRY-box transcription factor 9)
- NPEPPS (aminopeptidase puromycin sensitive)
- PSAT1 (phosphoserine aminotransferase 1)

Disease: Castration-Sensitive Prostate Carcinoma
UMLS: C4727179
